Organism: Homo sapiens
Source: Alliance of Genome Resources disease annotations
Evidence codes: IAGP association of genotype and phenotype

Associated genes (1):
- CTSA (cathepsin A): implicated, IAGP

Disease: brain small vessel disease 6 with leukoencephalopathy
A brain small vessel disease characterized by central nervous system manifestations, including migraine, stroke, transient movement disorders, gait disturbance, and progressive cognitive decline that has material basis in heterozygous mutation in the CTSA gene on chromosome 20q13.
Identifier: DOID:0061236
Synonyms: brain small vessel disease 6; BSVD6; CARASAL
Parent terms: is a autosomal dominant disease; is a brain small vessel disease
